Organism: Homo sapiens
Source: Harmonizome dataset Pathway Commons Protein-Protein Interactions
Set type: interacting protein
Association: protein-protein associations from low-throughput or high-throughput protein-protein interaction data
Measurement: association by data aggregation

Genes (92):
- TPCN1 (two pore segment channel 1)
- TRPM3 (transient receptor potential cation channel subfamily M member 3)
- CACNB1 (calcium voltage-gated channel auxiliary subunit beta 1)
- CACNB3 (calcium voltage-gated channel auxiliary subunit beta 3)
- TRPC7 (transient receptor potential cation channel subfamily C member 7)
- CACNG2 (calcium voltage-gated channel auxiliary subunit gamma 2)
- TRPC4 (transient receptor potential cation channel subfamily C member 4)
- ORAI1 (ORAI calcium release-activated calcium modulator 1)
- CATSPERD (catsper channel auxiliary subunit delta)
- ITPR2 (inositol 1,4,5-trisphosphate receptor type 2)
- CATSPER3 (cation channel sperm associated 3)
- CALM1 (calmodulin 1)
- ATP2B2 (ATPase plasma membrane Ca2+ transporting 2)
- CAMK1 (calcium/calmodulin dependent protein kinase I)
- CNGA1 (cyclic nucleotide gated channel subunit alpha 1)
- TP73 (tumor protein p73)
- CACNA2D3 (calcium voltage-gated channel auxiliary subunit alpha2delta 3)
- ATP2B1 (ATPase plasma membrane Ca2+ transporting 1)
- CNGB1 (cyclic nucleotide gated channel subunit beta 1)
- TPCN2 (two pore segment channel 2)
- RYR3 (ryanodine receptor 3)
- RYR1 (ryanodine receptor 1)
- TRPC3 (transient receptor potential cation channel subfamily C member 3)
- HTR3C (5-hydroxytryptamine receptor 3C)
- TRPM1 (transient receptor potential cation channel subfamily M member 1)
- CLIC2 (CLIC family member 2)
- CIT (citron rho-interacting serine/threonine kinase)
- CDC42BPA (CDC42 binding protein kinase alpha)
- TRPV4 (transient receptor potential cation channel subfamily V member 4)
- MYLK (myosin light chain kinase)
- HTR3A (5-hydroxytryptamine receptor 3A)
- ATP2B4 (ATPase plasma membrane Ca2+ transporting 4)
- PRKCA (protein kinase C alpha)
- RYR2 (ryanodine receptor 2)
- TRPV2 (transient receptor potential cation channel subfamily V member 2)
- STIM1 (stromal interaction molecule 1)
- LRRK2 (leucine rich repeat kinase 2)
- TRPC4AP (transient receptor potential cation channel subfamily C member 4 associated protein)
- FKBP1B (FKBP prolyl isomerase 1B)
- RHOA (ras homolog family member A)
- TRPV6 (transient receptor potential cation channel subfamily V member 6)
- PRKAA1 (protein kinase AMP-activated catalytic subunit alpha 1)
- CACNB2 (calcium voltage-gated channel auxiliary subunit beta 2)
- ROCK2 (Rho associated coiled-coil containing protein kinase 2)
- RHOC (ras homolog family member C)
- CATSPER2 (cation channel sperm associated 2)
- CACNA2D2 (calcium voltage-gated channel auxiliary subunit alpha2delta 2)
- MCOLN1 (mucolipin TRP cation channel 1)
- TRDN (triadin)
- ROCK1 (Rho associated coiled-coil containing protein kinase 1)
- CACNA1A (calcium voltage-gated channel subunit alpha1 A)
- CACNA1B (calcium voltage-gated channel subunit alpha1 B)
- CACNA1D (calcium voltage-gated channel subunit alpha1 D)
- ILK (integrin linked kinase)
- HTR3B (5-hydroxytryptamine receptor 3B)
- TRPC6 (transient receptor potential cation channel subfamily C member 6)
- MCOLN2 (mucolipin TRP cation channel 2)
- SRI (sorcin)
- TRPC1 (transient receptor potential cation channel subfamily C member 1)
- CACNB4 (calcium voltage-gated channel auxiliary subunit beta 4)
- TRPM8 (transient receptor potential cation channel subfamily M member 8)
- TRPM6 (transient receptor potential cation channel subfamily M member 6)
- ITPR1 (inositol 1,4,5-trisphosphate receptor type 1)
- CATSPER4 (cation channel sperm associated 4)
- TRPV3 (transient receptor potential cation channel subfamily V member 3)
- TRPM7 (transient receptor potential cation channel subfamily M member 7)
- TRPA1 (transient receptor potential cation channel subfamily A member 1)
- CATSPERB (catsper channel auxiliary subunit beta)
- TP63 (tumor protein p63)
- CATSPERG (catsper channel auxiliary subunit gamma)
- ATP2B3 (ATPase plasma membrane Ca2+ transporting 3)
- CACNG4 (calcium voltage-gated channel auxiliary subunit gamma 4)
- HTR3D (5-hydroxytryptamine receptor 3D)
- TP53 (tumor protein p53)
- ITPR3 (inositol 1,4,5-trisphosphate receptor type 3)
- MYL12A (myosin light chain 12A)
- TRPV5 (transient receptor potential cation channel subfamily V member 5)
- RHOB (ras homolog family member B)
- CATSPER1 (cation channel sperm associated 1)
- MYH9 (myosin heavy chain 9)
- SP1 (Sp1 transcription factor)
- MCOLN3 (mucolipin TRP cation channel 3)
- TRPM2 (transient receptor potential cation channel subfamily M member 2)
- FBXO25 (F-box protein 25)
- PAK1 (p21 (RAC1) activated kinase 1)
- MYH14 (myosin heavy chain 14)
- CACNA1C (calcium voltage-gated channel subunit alpha1 C)
- TRPC5 (transient receptor potential cation channel subfamily C member 5)
- P2RX1 (purinergic receptor P2X 1)
- TRPV1 (transient receptor potential cation channel subfamily V member 1)
- UBC (ubiquitin C)
- CACNA1E (calcium voltage-gated channel subunit alpha1 E)

Gene list: MYL9
myosin, light chain 9, regulatory. Myosin, a structural component of muscle, consists of two heavy chains and four light chains. The protein encoded by this gene is a myosin light chain that may regulate muscle contraction by modulating the ATPase activity of myosin heads. The encoded protein binds calcium and is activated by myosin light chain kinase. Two transcript variants encoding different isoforms have been found for this gene. [provided by RefSeq, Jul 2008] (NCBI Entrez Gene Database, 10398)
Link: http://www.ncbi.nlm.nih.gov/gene/10398
